Organism: Caenorhabditis elegans
Source: WormEnrichr library GO Biological Process AutoRIF Predicted zscore
Set type: genes predicted for the term from their co-expression with genes already linked to it

Genes (200):
T24B8.7, scc-2, mrp-7, cogc-1, maco-1, mel-28, fzr-1, hmp-2, par-3, depd-5, atm-1, ttc-7, zfp-1, spk-1, pqn-41, tol-1, arid-1, Y79H2A.3, unc-71, apc-17, H05C05.1, pqn-20, C10G11.6, emb-5, mel-11,
lin-36, sumv-1, dip-2, T11G6.5, Y92H12BR.7, egl-27, npp-14, par-4, phkb-1, sup-17, npp-3, sec-16A.1, eel-1, rga-4, ced-3, tlk-1, pqn-87, csk-1, F54B3.1, jmjd-2, pole-1, ZK524.4, npp-12, scc-3, fnip-2,
snf-6, mtm-10, tftc-1, pqn-59, Y92H12BM.1, Y48G1C.8, lin-13, let-363, hrpu-1, Y50D7A.8, ubxn-3, gei-8, npp-9, cmtr-1, npp-8, xpo-1, Y56A3A.16, mcm-2, unc-40, npp-6, dpy-28, ptc-1, ama-1, dog-1, cnk-1,
vab-1, let-765, bris-1, inpp-4B, daf-2, tmem-131, let-526, zyg-8, M03C11.3, attf-3, rbm-26, F45F2.10, gex-3, ssl-1, sax-7, wve-1, pis-1, kin-4, znf-236, let-711, zfr-1, emb-4, rbc-2, npp-10, sam-10,
lex-1, gsox-1, bltp-2, chc-1, smc-4, Y75B8A.13, ints-1, mig-38, cip-2A, mcd-1, Y92H12A.5, trr-1, hpo-11, cand-1, top-2, gls-1, scpr-1, B0511.12, nhl-2, Y41D4B.4, reps-1, C50F2.2, mask-1, pigw-1, set-16,
picd-1, athp-1, src-1, lin-41, D1044.6, magu-1, denn-4, agef-1, M01B12.4, zyg-9, cbp-1, sel-2, taf-2, rrf-3, slmp-1, pqe-1, psme-4, vbh-1, rig-4, mep-1, M106.2, mrck-1, R06F6.8, Y60A3A.11, gck-4,
dhc-1, pad-1, dock-11, vps-50, plx-1, sas-1, rict-1, ten-1, lst-6, nos-3, Y71G12B.13, ppm-1.D, Y57A10A.31, pifk-1A, dhhc-8, nmy-2, ubr-5, prp-8, vps-15, ZK688.5, wnk-1, npp-21, rin-1, F41H10.3, sur-2,
snrp-200, top-3B, imb-3, mtm-3, hex-3, npp-7, F56C9.10, smc-3, him-1, dgk-4, taf-6.2, Y53F4B.9, pcf-11, gld-4, unc-34, fhip-1, tsct-2, lat-1, math-33, gap-3, larp-1, hcp-1, hecd-1, ani-1, xpd-1

Gene list: mRNA catabolic process (GO:0006402)
